Curated Gene Ontology annotations of one organism
Evidence codes: ISS sequence or structural similarity

host cell cytoplasm (cellular component, GO:0030430)
- PA (Protein PA-X): located in, ISS

host cell nucleus (cellular component, GO:0042025)
- PA: located in, ISS

Organism: Influenza A virus (A/ruddy turnstone/New Jersey/47/1985(H4N6))
